# Keutel syndrome

Organism: Homo sapiens
Source: Orphanet rare diseases and associated genes

A rare multiple congenital anomalies/dysmorphic syndrome characterized by diffuse cartilage calcification, brachytelephalangism, peripheral pulmonary artery stenoses and facial dysmorphism. Vascular calcification has been reported in some cases.

Associated genes (1):
- MGP (matrix Gla protein): disease-causing germline mutation(s) (loss of function), PMID:9916809 PMID:15810001

Identifier: ORPHA:85202
Parent terms: is a Chondrodysplasia punctata; is a Multiple congenital anomalies/dysmorphic syndrome-intellectual disability; is a Genetic multiple congenital anomalies/dysmorphic syndrome-intellectual disability
